# GO0030213 hyaluronan biosynthetic process

Organism: Homo sapiens
Source: miEAA, miRWalk GO mature

microRNAs (11):
- hsa-let-7a-5p
- hsa-miR-1229-3p
- hsa-miR-188-5p
- hsa-miR-192-5p
- hsa-miR-204-5p
- hsa-miR-21-5p
- hsa-miR-215-5p
- hsa-miR-25-3p
- hsa-miR-423-5p
- hsa-miR-935
- hsa-miR-98-5p
